# spermatogenic failure 40

Organism: Mus musculus
Source: Rat Genome Database disease ontology annotations
Evidence codes: IAGP association of genotype and phenotype; ISO sequence orthology

A spermatogenic failure characterized by multiple morphologic abnormalities of the flagella resulting in severely reduced to absent sperm motility and abnormalities of the sperm head that has material basis in homozygous or compound heterozygous mutation in the CFAP65 gene on chromosome 2q35.

Genes annotated directly (1):
- Cfap65 (cilia and flagella associated protein 65): IAGP from MouseDO; ISO from OMIM; ISO from ClinVar PMID:25741868

Identifier: DOID:0111918
Synonyms: CFAP65-RELATED CONDITION; SPGF40
Parent terms: is a autosomal recessive disease; is a spermatogenic failure
